Organism: Mus musculus
Source: miEAA, GO Annotations indirect mature

microRNAs (1):
- mmu-miR-181a-5p

microRNA set: glycolipid metabolic process (GO:0006664)
